rna 3'-end processing
Homo sapiens, Harmonizome dataset GO Biological Process Annotations 2015

Any process involved in forming the mature 3' end of an RNA molecule. (Gene Ontology, GO_0031123)

Link: http://amigo.geneontology.org/amigo/term/GO:0031123
Set type: biological process

Genes (104):
AHCYL1, ALYREF, APLP1, APP, CDC40, CDC73, CLP1, CNOT1, CNOT10, CNOT11, CNOT12, CNOT2, CNOT3, CNOT4, CNOT6, CNOT6L, CNOT7, CNOT8, CNOT9, CPSF1, CPSF2, CPSF3, CPSF6, CPSF7, CSTF1,
CSTF2, CSTF3, DHX38, DKC1, EIF4A1, EIF4A2, EIF4A3, EIF4B, EIF4E, EIF4G1, ELAC1, ELAC2, ERI1, ERI3, EXOSC2, EXOSC3, FBL, GRSF1, INTS1, LEO1, LIN28A, LIN28B, LSM10, LSM11, MAGOH,
MLH1, MTPAP, NCBP1, NCBP2, NUDT21, PABPC1, PABPC1L, PABPN1, PAF1, PAIP1, PAN2, PAN3, PAPOLA, PAPOLB, PAPOLG, PARN, PCF11, PNPT1, PTCD1, RBM8A, RNPS1, RPS21, RPSA, SLBP, SNRPB,
SNRPD3, SNRPE, SNRPF, SNRPG, SRRM1, SRSF1, SRSF11, SRSF2, SRSF3, SRSF4, SRSF5, SRSF6, SRSF7, SRSF9, SSU72, SUPV3L1, SYMPK, TENT2, TRNT1, TUT1, TUT4, TUT7, U2AF2, UPF3B, USB1,
WDR33, ZC3H3, ZFP36, ZNF473
